# TG(20:4(5Z,8Z,11Z,14Z)/20:5(5Z,8Z,11Z,14Z,17Z)/o-18:0)

Organism: Homo sapiens
Source: Harmonizome dataset HMDB Metabolites of Enzymes
Set type: metabolite
Association: protein-metabolite associations by manual literature curation
Measurement: association by literature curation

Genes (34):
APOA1, APOA4, APOA5, APOB, APOC3, APOE, CD36, CEL, CES1, CETP, CPT1A, CPT1B, CPT2, DGAT1, DGAT2, LIPA, LIPC, LIPE, LIPF, LIPG, LPL, MGLL, MOGAT1, MOGAT2, MOGAT3,
MTTP, P4HB, PLB1, PNLIP, PNLIPRP1, PNLIPRP2, PNPLA3, PNPLA4, SLC27A1

Link: http://www.hmdb.ca/metabolites/HMDB54308
